microRNA set: CD8-positive, alpha-beta T cell differentiation involved in immune response (GO:0002302)
Species: Homo sapiens
Database: miEAA, GO Annotations indirect mature

microRNAs (3):
hsa-miR-106b-5p, hsa-miR-7855-5p, hsa-miR-129-5p
